# PD233585

Organism: Homo sapiens
Source: Probes & Drugs

Targets (7):
- ALDH1A1 (aldehyde dehydrogenase 1 family member A1): biochemical pActivity 4.35
- FBXO3 (F-box protein 3): biochemical pActivity 4.8
- HSD17B10 (hydroxysteroid 17-beta dehydrogenase 10): biochemical pActivity 4.5
- MAPT (microtubule associated protein tau): biochemical pActivity 4.35
- SMN1 (survival of motor neuron 1, telomeric): biochemical pActivity 6.1
- TGR: biochemical pActivity 4.35
- TSHR (thyroid stimulating hormone receptor): biochemical pActivity 4.7
